DGIdb Drug Targets 2026
Organism: Homo sapiens
Source: Harmonizome
Sets of proteins targeted by drugs by data aggregation

HRH1 (DIMETHINDENE)
HDAC4, HDAC8, HDAC1 (SPIRUCHOSTATIN C)
ANPEP (CEPHALOSPORIN ANTIBIOTIC)
IKBKB (SAR-113945)
RXRB (UVI3003)
BRCA1, NPC1, RAB9A, ATAD5 (6-HYDROXYFLAVONE; A hydroxyflavonoid that has formula C15H10O3. (Chemical Entities of Biological Interest Ontology, CHEBI_34472))
HSD17B10, CYP1A2 (CI-218872)
HTR7, HTR2C, HTR1A, HTR2A (CYAMEMAZINE)
MEN1, KMT2A (SINENSETIN; A flavonoid that has formula C20H20O7. (Chemical Entities of Biological Interest Ontology, CHEBI_9159))
HTR4 (ML 10375)
MPC2, MPC1L, TSHR, NFE2L2, EHMT2 (LONIDAMINE; A member of the class of indazoles that is 1H-indazole that is substituted at positions 1 and 3 by 2,4-dichlorobenzyl and carboxy groups, respectively. (Chemical Entities of Biological Interest Ontology, CHEBI_50138))
HTR1F, HTR7, HTR1D, HTR1B (DIPROPYL-5-CT)
KCNH2 (KB-130015)
KCNQ1 (ML277)
VDR (MECARBAM; An organic thiophosphate that is O,O-diethyl hydrogen phosphorodithioate in which the hydrogen attached to a sulfur is replaced by a 2-[(ethoxycarbonyl)(methyl)amino]-2-oxoethyl group. (Chemical Entities of Biological Interest Ontology, CHEBI_38718))
KDM1A (ORY-1001)
NFE2L2 (2-NITROFLUORENE; A nitroarene that is fluorene substituted by a nitro group at position 2. (Chemical Entities of Biological Interest Ontology, CHEBI_1224))
TAS2R14 (SILYBIN)
PPP1CA, PPP2CA (MICROCYSTIN-LR)
RIPK1 (NECROSTATIN-1S)
DRD1 (ECOPIPAM)
CYP2C19 (ZD-7155)
PPARG (GW0072)
PTGS1, PTGS2 (PIRPROFEN)
CYP26A1 (R116010)
TFF2, TMPRSS2, PRSS1 (CAMOSTAT)
HTR2B, HTR2C ([3H]MESULERGINE)
ACHE (DESOXYCORDIFOLINE)
HTR7, EHMT2 (SB269970)
NFE2L2 (MANEB; A polymeric complex of manganese with the ethylene bis(dithiocarbamate) anionic ligand. (Chemical Entities of Biological Interest Ontology, CHEBI_52497))
